Organism: Homo sapiens
Source: Harmonizome dataset GeneSigDB Published Gene Signatures
Set type: PubMedID
Association: gene-PubMedID associations by PubMedID of publication reporting gene signature
Measurement: association by data aggregation

Genes (9):
- KLF6 (KLF transcription factor 6)
- CANX (calnexin)
- NAT10 (N-acetyltransferase 10)
- ZSWIM1 (zinc finger SWIM-type containing 1)
- ZC3H7B (zinc finger CCCH-type containing 7B)
- HSF4 (heat shock transcription factor 4)
- PRPF6 (pre-mRNA processing factor 6)
- NDST2 (N-deacetylase and N-sulfotransferase 2)
- ZNF644 (zinc finger protein 644)

Gene set: 18959789-Table7
Study: PMID:18959789
Link: http://genesigdb.org/genesigdb/signaturedetail.jsp?signatureId=18959789-Table7
